Organism: Caenorhabditis elegans
Source: Gene Ontology annotations
Aspect: cellular component
Evidence codes: IBA biological aspect of ancestor; IDA direct assay

Genes annotated directly (5):
- baf-1 (Barrier-to-autointegration factor 1): located in, IDA PMID:17170708
- dpy-28 (Condensin complex subunit 1): is active in, IBA
- hcp-3 (Histone H3-like centromeric protein hcp-3): located in, IDA PMID:10524621; IDA PMID:15371539
- hcp-4 (HoloCentric chromosome binding Protein): located in, IDA PMID:11402064
- hcp-6 (Condensin-2 complex subunit hcp-6): is active in, IBA | located in, IDA PMID:12080088; IDA PMID:15557118

Further genes annotated to more specific terms (64):
air-1 air-2 bir-1 bir-2 bub-1 bub-3 cls-1 cls-2 cls-3 cpar-1 czw-1 dhc-1 dnc-1 dnc-2 ebp-2 F20D6.9 F54A3.2 hcp-1 hcp-2 him-1 him-10 his-69 his-70 his-71 his-72
his-74 kbp-1 kbp-2 kbp-3 kbp-4 kbp-5 klp-7 knl-1 knl-2 knl-3 lis-1 mel-28 mis-12 ndc-80 npp-10 npp-15 npp-23 nud-2 pch-2 plk-1 plk-2 plk-3 rack-1 rod-1 san-1
scc-1 scc-3 ska-1 smc-3 spat-1 spdl-1 sys-1 T04H1.5 tac-1 wdr-5.2 wdr-5.3 ZC155.2 zwl-1 zyg-9

GO term: condensed chromosome, centromeric region
The region of a condensed chromosome that includes the centromere and associated proteins, including the kinetochore. In monocentric chromosomes, this region corresponds to a single area of the chromosome, whereas in holocentric chromosomes, it is evenly distributed along the chromosome.
Identifier: GO:0000779
Synonyms: condensed chromosome, centric region
Parent terms: is a chromosome, centromeric region; part of condensed chromosome
Child terms with annotated genes: kinetochore (66)
